# spermatid differentiation (GO:0048515)

Organism: Homo sapiens
Source: miEAA, GO Annotations indirect mature

microRNAs (112):
- hsa-miR-764
- hsa-miR-125a-3p
- hsa-miR-6839-5p
- hsa-miR-6805-3p
- hsa-let-7b-5p
- hsa-miR-302a-5p
- hsa-miR-378a-5p
- hsa-miR-2114-3p
- hsa-miR-6734-5p
- hsa-miR-455-3p
- hsa-miR-378j
- hsa-miR-543
- hsa-miR-7107-5p
- hsa-miR-6843-3p
- hsa-miR-8073
- hsa-miR-373-5p
- hsa-miR-6849-3p
- hsa-miR-29a-3p
- hsa-miR-512-5p
- hsa-miR-3126-5p
- hsa-miR-6516-5p
- hsa-miR-2355-3p
- hsa-miR-3195
- hsa-miR-6757-5p
- hsa-miR-640
- hsa-miR-4649-3p
- hsa-miR-532-3p
- hsa-miR-3194-3p
- hsa-miR-500b-3p
- hsa-miR-6133
- hsa-miR-4733-3p
- hsa-miR-6127
- hsa-miR-676-3p
- hsa-miR-3175
- hsa-miR-6790-3p
- hsa-miR-607
- hsa-miR-371b-5p
- hsa-miR-2110
- hsa-miR-6821-3p
- hsa-miR-6763-5p
- hsa-miR-3156-3p
- hsa-miR-18a-3p
- hsa-miR-6131
- hsa-miR-5691
- hsa-miR-372-5p
- hsa-miR-6825-5p
- hsa-miR-3197
- hsa-miR-6823-3p
- hsa-miR-218-5p
- hsa-miR-371a-5p
- hsa-miR-1236-3p
- hsa-miR-8063
- hsa-miR-7515
- hsa-miR-6834-5p
- hsa-miR-6778-3p
- hsa-miR-4698
- hsa-miR-6815-3p
- hsa-miR-3160-3p
- hsa-miR-450a-2-3p
- hsa-miR-6772-3p
- hsa-miR-3154
- hsa-miR-7160-5p
- hsa-miR-3621
- hsa-miR-6857-5p
- hsa-miR-6848-3p
- hsa-miR-6765-5p
- hsa-miR-939-5p
- hsa-miR-548o-3p
- hsa-miR-1911-3p
- hsa-miR-29b-3p
- hsa-miR-4665-3p
- hsa-miR-6130
- hsa-miR-518c-5p
- hsa-miR-6731-5p
- hsa-miR-3937
- hsa-miR-4301
- hsa-miR-8085
- hsa-miR-429
- hsa-miR-1197
- hsa-miR-33a-5p
- hsa-miR-200b-3p
- hsa-miR-5706
- hsa-miR-1324
- hsa-miR-4510
- hsa-miR-4782-5p
- hsa-miR-29c-3p
- hsa-miR-150-5p
- hsa-miR-1226-5p
- hsa-miR-6810-5p
- hsa-miR-6844
- hsa-miR-1224-3p
- hsa-miR-6129
- hsa-miR-3663-5p
- hsa-miR-221-5p
- hsa-miR-7152-3p
- hsa-miR-5192
- hsa-miR-616-5p
- hsa-miR-6822-5p
- hsa-miR-335-5p
- hsa-miR-1323
- hsa-miR-4646-3p
- hsa-miR-5093
- hsa-miR-3934-5p
- hsa-miR-6750-5p
- hsa-miR-3150a-3p
- hsa-miR-200c-3p
- hsa-miR-532-5p
- hsa-miR-1-5p
- hsa-miR-6875-5p
- hsa-miR-1343-5p
- hsa-miR-92a-1-5p
- hsa-miR-1234-3p
